# dilated cardiomyopathy 1B

Organism: Saccharomyces cerevisiae S288C
Source: Alliance of Genome Resources disease annotations
Evidence codes: IEA electronic annotation

A dilated cardiomyopathy that has material basis in variation in the chromosome region 9q13.

Associated genes (2):
- MNN4 (Mnn4p): implicated via orthology, IEA based on FKTN (Hsa)
- MNN14 (Mnn14p): implicated via orthology, IEA based on FKTN (Hsa)

Identifier: DOID:0110443
Synonyms: CMD1B; CMPD1; familial dilated cardiomyopathy 1; familial hypokinetic dilated cardiomyopathy; FDC1
Parent terms: is a autosomal dominant disease; is a dilated cardiomyopathy
